# Elevation of cytosolic Ca2+ levels

Organism: Rattus norvegicus
Source: Reactome, Enrichment Map gene sets
Note: members projected from human orthologs

Genes (12):
Itpr1, Itpr2, Itpr3, P2rx1, P2rx2, P2rx3, P2rx4, P2rx5, P2rx6, P2rx7, Trpc3, Trpc7

Identifier: 10184361
